Gene list: lecithin
Species: Homo sapiens
Database: Harmonizome dataset GeneRIF Biological Term Annotations
Set type: biological term
Association: gene-biological term associations from literature-supported statements describing functions of genes
Measurement: association by literature curation

Genes (7):
- LCAT (lecithin-cholesterol acyltransferase)
- LRAT (lecithin retinol acyltransferase)
- PLAAT2 (phospholipase A and acyltransferase 2)
- HBA1 (hemoglobin subunit alpha 1)
- ABCA1 (ATP binding cassette subfamily A member 1)
- PLAAT3 (phospholipase A and acyltransferase 3)
- APOA1 (apolipoprotein A1)
